Gene set: ZR-75-30
Species: Homo sapiens
Database: Harmonizome dataset Klijn et al., Nat. Biotechnol., 2015 Cell Line Gene Expression Profiles
Set type: cell line
Association: gene-cell line associations by differential expression of gene across cell lines
Measurement: gene expression by RNA-seq

High expression (1406):
ZNF652, BLTP2, CRNKL1, CBX1, POLDIP2, NUFIP2, MIA3, SPAG5-AS1, SDF2, MIR4723, NFE2L1, PIGS, ENY2, GLI4, VMA12, CWC25, ZFP41, PHF20L1, ZNF696, EGLN2, KIF16B, LGALS8, SNX11, MYO18A, ACBD3,
COG2, DYNLL2, ZNF552, SPAG5, VPS28, CYB5R1, FASTKD5, NAA20, RAB4B-EGLN2, PLA2G12A, UNC119, VEZF1, UBE2V2, EGF, ODR4, ZNF233, LGALS8-AS1, LOC100507316, APPBP2, YIPF1, SLC46A1, ITPKC, SARM1, PTK2, MIR4742,
KAT7, PSMB3, ARV1, NUDCD1, PPM1D, PHKB, OVGP1, PIP4K2B, CBR3-AS1, SCP2, SUPT6H, SLC45A4, MLLT6, KIAA1671, ZCWPW2, WDR26, AATF, GOLGA5, DPY19L3, GGPS1, EBAG9, ARL1, ZNF814, CCDC125, ACOT13,
RAB3GAP2, ACSL1, EMC2, LASP1, SYBU, SEC31A, B3GALNT2, DOP1B, NAPA-AS1, TBC1D3, PREX1, LYPLAL1, LOC440434, TMEM86A, SOCS7, MAF1, MRPL45, ZNF587, FSIP1, MRPL13, GALNT7, PCAT6, AKTIP, BFSP1, PABPC3,
CCDC149, HSPA1A, CHURC1, PCGF2, GOLM1, PRRT3, DSTN, SNORA21, PDXDC1, ZHX1, SYAP1, HFE, PGAP3, BSDC1, PIK3R3, HSPA1B, ERBB2, COIL, CALCOCO2, SGMS2, BNIPL, PABPC1, TMEM45B, ZFYVE21, NAPA,
SRCIN1, LNX1, PDK2, PAPSS2, CISD3, MAGED2, UBC, ARL6IP5, TMEM185A, TSKU, NFIA, SATL1, TBCE, CEP95, ZNF565, TMEM59, MIR4800, MIR4728, CD46, ZFTRAF1, PRRC1, PIERCE2, KIAA1143, ARFIP2, MMAA,
IFT20, PAIP2, HEATR1, MAPKAPK2, ARF1, TGFB3, HDAC11, EXD2, ALG14, ACOT1, GRINA, MOAP1, ARID4B, UTP23, ENTPD3-AS1, WNK4, CBR3, ENTPD3, CYB561D2, MFAP3L, MKS1, DRC8, EIF3H, IDE, DNAJA4,
RNF11, KLHL2, CISH, MIR3620, VIRMA, ZNF235, STX17-AS1, RABIF, PLAA, IQANK1, ZNF223, SAMD12, IGIP, DEPTOR, DGAT1, TMED3, SEC62, SEC23IP, RGS11, NKIRAS1, NORAD, ME1, BPNT1, GCSHP3, GUCD1,
LRSAM1, EIF4E3, TOB1, ERGIC1, YWHAZ, FAHD1, INO80, SARAF, GNPAT, REEP5, ADIRF, SULT1A2, NTAQ1, COPB2, COPA, PATJ, BBS2, LOC100287808, SLC9D1, SUMF1, TRAPPC2B, ABHD5, RNF139, ADIRF-AS1, SAP30L,
PPT1, GOLGA4, SEPSECS-DT, LEO1, STARD3, H4C8, ZNF805, SLC22A5, TRAPPC9, MCEE, ARL8A, EPB41L4A, FYCO1, H2BC8, NKAIN1, NDRG3, ARFGEF3, GRB7, VCPIP1, EXOC8, TMC4, ETNK2, SRP9, RPL23, UBE2Z,
WDR5B, RDH12, RNF103, COPS5, CNST, S100A14, ZNF547, KIAA0513, SMIM26, USP50, TBXAS1, ACYP2, TIMM17A, EMC3, ZNF234, SLC16A14, PEX7, SLC22A23, GFM2, PEX11A, UBOX5, CIART, TADA2B, SNF8, PTPRA,
WASHC5, ANO10, LOC100130746, SPHAR, KCTD3, BCAM, H2BC5, KLHL12, GPR179, LIMK2, TRIM3, ATOSA, WAC-AS1, ZC3H11A, ARFGEF1, ZNF155, ECT2L, PCBD2, HCG25, LYSET, MRFAP1L1, MAGI3, DERL1, CDC42BPA, PPP2R5A,
GOLGB1, ZBED5-AS1, ANGEL2, SLC61A1, EPN3, SLC25A18, ABCC11, PHEX, ARHGAP35, CA12, HHIPL2, NTPCR, DAP3, CDCP2, TMEM230, FBXO32, CCDC152, PATZ1, PDCD6IP, FBXO28, PSMB5, TRPS1, MIEN1, SEC16A, RPS6KC1,
SNRNP35, H2BC7, RASD1, CCNG2, C4A, MMUT, PSCA, CRNDE, CD164, NUDT9, SAR1B, ACTA1, C4B, SHTN1, CREB3L1, PP2D1, TFB2M, GPR160, LOC100506354, SH3YL1, CTSO, C4B_2, MIR555, RNF13, CIMAP2,
MYLIP, TSPAN13, TMBIM4, BTD, BROX, LYRM9, GPD1L, IRX5, THAP2, NT5C1B-RDH14, CREB3L4, ACACA, ZNF213, SELENOP, MACO1, PIPSL, TMCO1, ADGRV1, PET117, KDM5B, ADIPOR1, ACADSB, ATP6V1B1, MARCHF5, MIR4639,
KAZALD1, CCDC186, JOSD2, ATP5MC1, SUSD6, GEMIN8, NINJ1, RNF19A, USP38, ARFIP1, FAM8A1, PSMD6, OMA1, IL17RC, EFCAB14-AS1, CLMN, RNASEL, ROM1, RNF39, ATG4A, TBC1D30, RAB18, YPEL2, GIN1, KMO,
MARCHF8, IARS2, ZNF329, SMIM14, FAH, SLC39A11, SLC15A2, PSMC4, SEPSECS, KCNE2, TMCC1, PHB1, PBX1, MPP7, TMEM167A, RDH14, WFS1, GPR137B, PEX11B, H2BC21, HSPA1L, SDHC, ZNF222, SENP8, BORCS7,
SYT7, PSMD1, CRY2, PSEN2, CCDC81, GNAT2, UTP25, GOLGA2, TRAF3IP2, ABHD4, PIAS3, HOMEZ, TMEM135, DNAH10, ELMO2, INPP5J, DUSP16, TCAP, AIDA, C6orf62, MIR4701, CDH26, IQSEC1, TMEM63A, CNIH4,
CTSD, UBE2Q2, SULT1A1, TMEM63B, SUCO, NUMBL, LDLRAD1, ALDH3B2, SGPP2, ATG101, NEBL, KIAA0232, SLC35A1, XBP1, SCRN3, UQCRQ, SLC25A16, CDS1, LOC401052, LRATD2, BLVRB, TP53INP1, SLC38A6, SCNN1A, CEL,
PSMD13, TRIP11, ABAT, SLC46A3, SERTAD3, HOXC6, PRSS27, H2BC6, THAP6, KLHDC2, PRDX1, SNAP29, ZBED6, TMEM150C, SKP1, OGA, TRMT1L, PEX19, BLOC1S2, IDH2, HARBI1, CRACR2B, RBIS, FOXH1, OPN3,
EIF2D, ANXA9, CATSPER3, TMEM9B, MINDY1, RNF10, CNFN, RBBP9, ECPAS, C1orf21, FAM114A1, C9orf152, SNAP47, SQLE, TM9SF2, GABPB1, CHRAC1, THSD4, APOOL, RNF144B, CERS2, AKR1A1, ELAPOR1, FBXL19-AS1, PPM1J,
DBP, NVL, CLCN3, PTRH2, GALNT6, FBXL22, HINT3, TTC3P1, EIF3CL, SERAC1, FAAH, TOMM20, PITX1, CLN3, RCOR3, GM2A, BLZF1, SLMAP, ZSCAN26, TBR1, SLC35F6, NECTIN4, ACOT2, ZDHHC9, HEBP2,
VPS37C, SHROOM3, TTC39A, SUOX, TSPAN15, RAB5B, TMEM254, MYO5C, EPRS1, RBBP5, SMIM11, YPEL5, EAPP, PAPOLA, RAB4A, FAM151B, COMMD10, TNFAIP1, EFCAB14, FBXO3, PMM2, TRAF5, RIT1, IFT140, LOC93622,
PCCA, BCDIN3D, CMTM8, PAFAH2, PRODH, MRPS23, MRPL24, LOC283038, RAB41, DISP1, TM9SF3, C19orf73, ABCD3, KDELR1, HOXB7, FARP1, TRIM11, DDRGK1, B3GAT2, TTLL1, EOLA2, CACFD1, CUL4A, ZHX1-C8orf76, VPS45,
ZNF284, SWT1, WNT4, ZBTB7B, SEC24B, SELENBP1, IGSF3, CLN5, SHARPIN, MISFA, SOX13, KYAT3, TEF, GNRHR2, CTSF, PPFIBP2, MIR4667, CMBL, NIPAL3, LMCD1, HOXB3, TPD52L1, CAT, ST13, FAM91A1,
LRRFIP1, HSF1, TSPYL1, COX6C, KIFBP, PI4KA, METTL25, TP53INP2, EDEM3, KLHL9, UBXN4, GREB1, TOLLIP, PPCS, IPO13, MTMR3, CPEB3, UQCR10, JAKMIP3, SYNE4, EIF3E, ZNF226, RIN2, FLJ37035, GSKIP,
ADCY6, PTGR2, COPG1, DHCR24, LPCAT3, RMDN3, FHIP2A, GLIPR1L1, LINC01278, RABEP2, LAMTOR3, BBIP1, TMEM165, LARGE1, COPB1, E2F5, PRUNE1, RBM4B, CCDC30, SETMAR, KIAA1217, UBQLN4, HID1, SURF1, FBXO8,
FEM1C, ERBB3, C8orf76, GRTP1, RAB3D, LASP1NB, TRPM4, SLAIN2, LEPROT, IFT27, MED23, AP2S1, CRYL1, SAR1A, ADSS2, PCDHB14, AK9, SLC30A5, MOCS2, KAT14, LRIG1, UGDH, RPS15AP10, SLC52A2, TBCK,
TBX1, TJP3, DPH6, RPL15, MIR939, LOC100129361, CYB561, SCYL3, HHAT, SCPEP1, TEX56P, ZNF41, ATP6V1A, CLU, VIPAS39, H2BC18, UBE3B, CMTM4, WDR20, TMEM80, TCEA3, USP30, TBC1D20, TTC13, ITPK1,
GLUL, MGC15705, SLC25A20, PROZ, CLTC, DHX29, RAB5A, SHLD2, S100A16, DHX32, TOB2, ZMYND11, FBXW4, UBR2, ADCK1, PSMD5, MPHOSPH10, TATDN1, TAF1A-AS1, H2AC13, ECI2, CNOT12, MREG, PCMTD1, ZFAND3,
AP3S2, ANXA7, CASTOR1, CD101, HACD3, ZMPSTE24, RNF185, NSFL1C, PEX13, FAM219B, TMEM41B, DNAH14, H3P6, TMEM116, TCTA, ASAP3, COG7, ADD3, ZNF766, UBFD1, LTAP1, EEIG1, TCEANC, NLK, LONP2,
DENND3, LAMB2P1, CDC37L1, NUCB2, PRDX6, SYCP2, TUBGCP5, ZBTB42, C14orf119, TMEM79, MTIF3, CCSER2, ERGIC2, EFR3A, LIPH, FANK1, TMCC3, MAGIX, RNF114, WEE2-AS1, ATG2B, SLC11A2, SPTLC2, MON1A, SNX31,
BCDIN3D-AS1, DAPK2, DNAJC21, EPS8L1, BTG2, PRDM4, ARPIN-AP3S2, PRSS54, ANAPC7, TALDO1, LMTK3, ERMP1, CHP1, SOS2, SLC1A1, SLC35B3, C2CD2, DCAF8, OXSM, ARHGAP1, SRD5A3, CTBP2, ATG5, MT-TK, SNX27,
ZNF561-AS1, GPAA1, SEC24C, ST3GAL1, ADAM15, H2AC6, TBC1D22A, OSER1, ICA1, C2orf72, BTBD9, LOC145837, JPT2, EXOC6, NME6, GATA3, NUDT4B, XRN2, ZFYVE9, SRXN1, UFC1, JKAMP, PXMP4, DDR1, LOC100129033,
FAM20B, C9orf163, SNED1, CAPN7, GORASP2, TMEM167B, ZNF704, TRMT10A, MTRES1, MOB2, VPS52, TMEM81, PRICKLE2, FAM174A, PYROXD2, LITAF, KDM4A-AS1, STARD10, ALDH18A1, ABCA3, TEX28, ZSCAN12P1, TMF1, UBOX5-AS1, GALNT10,
MGST3, PPP1R9B, RNF14, CFAP126, TNFSF10, LITATS1, UBQLN1, JTB, TYW2, PDE8B, DENND2D, PSMA1, TAPT1, SEC22B, INTS3, RIPOR3, FCHO2, CASD1, GDAP2, MIA2, YIPF3, ENPP1, DSTYK, DNAAF9, TCEAL4,
SH3BGR, LRRC8B, TCEAL8, BLVRA, ZRSR2, UBE2MP1, RRBP1, GLUD1, GBP2, NUDT4, DNAJA2, DGCR6, PLXNB2, LRRC75B, CCNI, IRF2BP2, NBEAL2, MIR4750, VMP1, RNF187, PTPRF, FNBP1L, WASH7P, SLC25A44, PIK3IP1,
PKD1L1, FAM149B1, CDC42BPB, CERS4, PLCE1, LNPK, FASN, TMEM8B, WWP1, PFKFB3, PSMA3, METTL18, EPHB3, DUSP4, MTMR12, DCPH1, GGT1, PITRM1-AS1, CACNA1I, ZSCAN2, ATP8A1, MIR4761, FAM174B, LRP11, CHD6,
NRG4, ENAH, WDR41, RNASE4, SLC44A4, ASB13, ASB8, OLMALINC, GREP1, CSNK2A3, CD24, ARHGEF37, ATP6V1D, CCPG1, NAT1, NOSTRIN, KLHDC8B, ZNF554, PPIL2, FAM131B, GPATCH2, DYNC1LI2, PHAX, MEF2D, LINC01011,
HEATR6, SHLD1, URI1, GTSE1-DT, ZNF343, AZIN1, SUSD2, RTL10, SERINC2, SMYD3, PLEKHA6, MMACHC, COPS9, GSTM3, RAP1GAP, RC3H1, TSPAN1, MIR4426, PRKCH, PSMC6, ZRANB1, PDE4DIP, SGK3, ZNF444, UBR3,
PEBP1, ZNF543, AKAP1, NSMCE2, TRAPPC13, KRCC1, EVI5, RABAC1, CCDC162P, RARS2, DEDD2, SIPA1L3, PIGC, ZNF174, ERO1B, AHCTF1, OTUB2, NANP, CLIP1, ENSA, SUPT4H1, TMEM183BP, ZC3H10, USP32, ACSF2,
SRD5A1, MIR4680, TCP10L, ZFYVE1, CGREF1, FPGT, FGD5, FAM222B, POLR2K, UBE2L3, TMEM150A, CSNK1D, AZI2, EMP2, LAMTOR2, CUEDC1, VPS16, SPATA13, YIPF6, HBP1, RPGRIP1, NDFIP1, SIAH2, TBC1D8B, GFPT1,
INE2, MT-ND5, PICK1, ZNF225, SIDT1, CCT3, ARF4, PRR5-ARHGAP8, SEMA4A, FAM177A1, HSPA4, BTRC, ETFDH, OSBP, IL17RE, SAYSD1, ZNF774, FGF7P3, MIR4700, OCRL, MSRB1, FXYD3, C17orf58, GBP3, EID2,
SLFNL1-AS1, CORO2A, SPTY2D1, DNAAF4-CCPG1, ISCU, BBS1, TOMM70, ATPSCKMT, ZNF181, WDR48, TMEM184C, SCMH1, LHPP, PGRMC2, RWDD2A, UNKL, SLC12A8, ACSL3, SLC39A7, LOC339666, ZBTB3, CARD14, RPL23P8, LAMB2, RTCB,
REEP1, CLBA1, C1orf198, ATP6V1G2, ZBTB8A, TCEAL3, MICU1, SERPINE3, HSPA2, TMEM127, PHF12, LOC283588, C8orf44-SGK3, FAM86EP, TCAIM, RIMOC1, CD81, ZNF264, AMPD1, NCOA4, SCD, NUDT19, LMF1, STX3, MCCC2,
TMEM260, WDR37, SMDT1, TARS3, MSMO1, AP1B1, SBF2, PRKCD, PCDHB9, AAGAB, UVRAG, STX18, ZFAT-AS1, MAPRE3, RAD21, PPP1R3D, VAMP8, VEZT, PDCD4, JMY, FKBP4, LINC02878, MRPS14, USP3-AS1, EOLA1,
NDUFB9, TSC22D3, GBF1, MAGED1, GLB1, FAM47E-STBD1, ZNF35, ZFP36, SYDE2, DYNLT1, CACNA2D2, PRR15L, NDUFB1, WWOX, PANX2, HK1, MAL2, KIAA0319, SEMA3F, TBK1, BTF3L4, TBC1D12, MXD4, PARD3B, TBC1D9,
PRSS23, SRGAP3, ZNF337, SKP1P2, TRMO, LMOD1, TRAPPC2, DENND11, PPP1R13B, SECISBP2L, EFNA1, GINM1, ZDHHC3, RBM8A, SLC30A9, C18orf32, SGPL1, PMVK, IBTK, TMEM62, LOC100130093, DENND1B, SPRTN, FBXL5, PDIA3P1,
PBXIP1, H3C10, TESK1, PSMF1, UROS, MORC4, SNAP23, PCNX2, ACADM, HECTD3, TMEM69, IDI1, HGD, PCYOX1, CMYA5, TMEM183A, DNALI1, PSMD4, INF2, PACSIN2, DNAJB1, MIR1282, KDELR2, IFITM10, RPS6KB1,
USP54, RHBDD3, ITFG1, VEPH1, ABHD17C, SCAP, RNF7, OTUD7B, SHISAL2B, LRRC27, BCAS3, GLRX5, UFSP2, PPP1R37, SLC4A8, MIR4461, PROM2, COX20, FOXO4, TSPAN9, SLC16A6, LOC100506985, ZNF417, PRKAB1, PPA2,
HOMER2, ALG6, TMEM184B, CDS2, GSTO2, KTN1, STBD1, HIBCH, AP3M1, PIGX, ASCC2, ITPRIPL2, MTERF2, AOX2P, UBL3, NCSTN, ZNF461, SCAMP1, LOC100506679, SPIN2A, SEC24A, NUDT12, STIM1, PARD6G-AS1, SETD6,
RAB25, PIGH, INPP5A, ATP6AP1, TSNAX, MT-CO2, NAP1L4, GNPNAT1, PHF11, DCTN6, HSD17B4, MIOS, SNRK, COPS7A, ZNF571, OSER1-DT, ZFAT, PTP4A3, RAD21-AS1, CMA1, FAM219A, ZFAND4, TRIM62, SOD1, LRRCC1,
LUC7L, MCM9, POP4, CFAP53, MAP7, ANG, GDF15, STIMATE, NDUFA3, KLHL22, H2AC7, KREMEN1, NANS, ZBTB41, PHF8, SEMA3G, TSACC, ZNF816, C3orf62, TSG101, RNF141, SMG8, NCF2, PHLDA3, SH3BGRL,
CAB39L, TMEM238, OSBPL5, PI4K2B, TOR1AIP2, GGCT, TMEM263, PNPLA7, AGGF1, PSMB4, IDI2-AS1, KLHL20, CPT1A, MUC1, NBPF14, MFSD1, EIF4ENIF1, SYNGR1, ZBTB45, STX6, WNK1, ATG16L1, USO1, CCDC159, CRELD1,
CCDC6, CHMP7, RALGAPA1, PDZD2, SLC51A, MED29, DPH3, MEAF6, EDARADD, FAM229B, SPG11, PLEKHF1, DCAF5, GSK3A, BAMBI, ABRAXAS2, TMEM134, RAB27B, H2BC4, MTND2P28, MTSS1, OXR1, MIR937, ANK3, CTR9,
HNRNPH2, RGL2, SLC49A3, SLC25A26, NR1H2, GOLPH3L, RYBP, SCFD2, ULK1, CASZ1, FAM241A, BCL2L13, LDAF1, GABARAPL1, NRL, CFAP61, PNRC1, SCOC, ZNF143, ABHD11, PDPK1, XPNPEP3, AKT1, TTC9, LOC554206,
HCFC2, TUT7, DCTN4, FZD4, NRDE2, SPINT1

Low expression (217):
SUMF2, ACD, SPAG4, GABPA, YJEFN3, MEF2B, TPPP, MED10, KCND1, CDC14A, SIK3, ADCY3, DBF4B, RELT, RASA4, C18orf54, MRPL39, C16orf95, NFU1, HROB, LOC100129215, CPOX, ENO1-AS1, NEMP2, LOC100130691,
LOC407835, LOC100506127, LOC100506282, LOC100506235, STAG3L4, CNP, LOC283922, CEP72, NAGS, GHRLOS, CCT8, CENPO, LOC100507460, CEP57, ADAM11, ZNF670, RECQL4, CIAO2B, FANCA, CRLF3, EFTUD2, ZNF519, TMEM198, CHMP4A, DCDC2B,
USP16, TK1, KPNB1, TYMSOS, DDN, MZT2A, ATP5PF, MYO19, LOC100294341, HP1BP3, MAP3K14-AS1, UTP4, ACSL4, DCPS, STOML2, CPNE1, CDT1, AGPS, RASSF3, GPR3, SENP3-EIF4A1, RPL19P12, LOC90834, SNORD10, CDC7,
ROCK2, SMG1P7, CDK4, RNASEH2A, MCM7, CEP192, HYOU1, CYB5B, IMPA1, XPO1, TMEM107, FRG1BP, AURKB, PBX3, GIT1, DNAAF19, PSMB10, PRR7-AS1, XRCC3, CEP85L, CARD9, TYMS, CCDC150, VEGFB, NARS2,
RAD51D, ARL13B, ARL6IP6, KREMEN2, EIF4A1, LOC100506379, FOXN2, E2F4, LOC100133315, HJURP, KDM4D, POFUT4, RFWD3, FAM86JP, ING3, TPI1, CDK2, NAALADL1, CDC6, CLSPN, ATAD5, CENPK, MPHOSPH9, PSAT1, PABPC1L,
CCNDBP1, DCAF15, CBFB, PSMC3IP, DDOST, DHX38, KIF18B, CCDC82, TRIP13, COL11A2, DHDH, NUP85, PM20D2, DVL2, FBXO5, TOP2A, CIP2A, SMG1P2, LOC653712, LTN1, RBBP8, FANCG, LOC100129518, NOTCH4, ZDHHC4,
DNMT1, TMEM39B, SZRD1, CLIP3, NCAPH, KCNIP2, TMEM44, PLK1, HASPIN, LOC100506014, MED1, CORT, CCDC28B, KIF2C, BRCA1, HMGN2, UBXN11, BIRC5, SMC5-DT, LINC00526, DRP2, NCAPG2, ZNF276, RRM2, APLF,
NCAPD3, TUBA1B, HIKESHI, GINS4, ENOSF1, PMAIP1, HSD17B1, MTRFR, RNF26, QTRT1, SNORD5, SMC2, LOC100506302, POLR1E, RPL35, EXOSC2, PRKD3, CNOT9, SMCHD1, MAD2L1, MIIP, LOC100506257, LRP4-AS1, TROAP, E2F7,
LOC284837, PODNL1, STRIP2, RFC4, MIR1178, EMC1, IQUB, SPC25, FANCB, LOC653160, MRPS15, MC1R, RIF1, DDX39A, CEP152, LOC100506922, THOP1
